Organism: Homo sapiens
Source: Gene Ontology annotations
Aspect: biological process
Evidence codes: IEA electronic annotation

Genes annotated directly (3):
- CASP3 (caspase 3): involved in, IEA
- CASP7 (caspase 7): involved in, IEA
- CASP9 (caspase 9): involved in, IEA

Further genes annotated to more specific terms (17):
CLC, PLEKHO2, EBF4, CTSL, NFKBIZ, IL6, BAX, GLI3, AKT1, TNFRSF21, SIVA1, LMBR1L, FASLG, IRF3, RIPK1, FAS, HCAR2

GO term: leukocyte apoptotic process
Any apoptotic process in a leukocyte, an achromatic cell of the myeloid or lymphoid lineages capable of ameboid movement, found in blood or other tissue.
Identifier: GO:0071887
Parent terms: is a apoptotic process
Child terms with annotated genes: neutrophil apoptotic process (2); lymphocyte apoptotic process (13); macrophage apoptotic process (3)
